# MEIS1-AS2

Organism: Homo sapiens
Source: miEAA, NPInter mature

microRNAs (1):
- hsa-miR-106a-3p
